# regulation of cell migration (GO:0030334)

Organism: Drosophila melanogaster
Source: FlyEnrichr library GO Biological Process GeneRIF
Set type: genes linked to the term through PubMed papers that mention both

Genes (12):
Rab35, Lkb1, bsk, Tre1, fra, Egfr, Notum, shg, wg, chic, dpp, scaf
